Organism: Homo sapiens
Source: Probes & Drugs

Targets (7):
- GRIN3B (glutamate ionotropic receptor NMDA type subunit 3B): biochemical pActivity 5.9
- GRIN2D (glutamate ionotropic receptor NMDA type subunit 2D): biochemical pActivity 5.9
- GRIN2A (glutamate ionotropic receptor NMDA type subunit 2A): biochemical pActivity 5.9
- GRIN2B (glutamate ionotropic receptor NMDA type subunit 2B): biochemical pActivity 5.9
- GRIN3A (glutamate ionotropic receptor NMDA type subunit 3A): biochemical pActivity 5.9
- GRIN1 (glutamate ionotropic receptor NMDA type subunit 1): biochemical pActivity 5.9
- GRIN2C (glutamate ionotropic receptor NMDA type subunit 2C): biochemical pActivity 5.9

Compound: GPI-3000
